Organism: Rattus norvegicus
Source: Rat Genome Database disease ontology annotations
Evidence codes: ISO sequence orthology

Genes annotated directly (14):
- Atp13a2 (ATPase cation transporting 13A2): ISO from ClinVar PMID:30487145
- C1h19orf12 (similar to human chromosome 19 open reading frame 12): ISO from ClinVar PMID:21981780
- Coasy (Coenzyme A synthase): ISO from ClinVar PMID:21264299
- Cp (ceruloplasmin): ISO from ClinVar PMID:12351628
- Crat (carnitine O-acetyltransferase): ISO from ClinVar PMID:25741868
- Dcaf17 (DDB1 and CUL4 associated factor 17): ISO from ClinVar
- Ddx3x (DEAD-box helicase 3, X-linked): ISO from ClinVar PMID:22722829
- Fa2h (fatty acid 2-hydroxylase): ISO from ClinVar PMID:20853438
- Pank2 (pantothenate kinase 2): ISO from CTD PMID:20629144
- Pla2g6 (phospholipase A2 group VI): ISO from ClinVar PMID:16199547
- Reps1 (RALBP1 associated Eps domain containing 1): ISO from ClinVar PMID:25741868
- Slc2a1 (solute carrier family 2 member 1): ISO from ClinVar PMID:25741868
- Stub1 (STIP1 homology and U-box containing protein 1): ISO from ClinVar PMID:25741868
- Wdr45 (WD repeat domain 45): ISO from ClinVar PMID:16199547; ISO from CTD PMID:23435086

Further genes annotated to more specific terms (7):
Dock6 Fth1 Ftl1 Nox1 Snca Sncb Sncg

Disease: neurodegeneration with brain iron accumulation
A neurodegenerative disease characterized by progressive iron accumulation in the basal ganglia and other regions of the brain, resulting in extrapyramidal movements, such as parkinsonism and dystonia.
Identifier: DOID:0110734
Synonyms: NBIA; neurodegeneration with brain iron accumulation (NBIA)
Parent terms: is a neurodegenerative disease; is a iron metabolism disease; is a neuroaxonal dystrophy
Child terms with annotated genes: neurodegeneration with brain iron accumulation 2A (2); neurodegeneration with brain iron accumulation 2B (3); neurodegeneration with brain iron accumulation 3 (2); neurodegeneration with brain iron accumulation 4 (1); neurodegeneration with brain iron accumulation 5 (1); neurodegeneration with brain iron accumulation 6 (1); pantothenate kinase-associated neurodegeneration (4); Neurodegeneration with Brain Iron Accumulation 9 (1); Neurodegeneration with Brain Iron Accumulation 7 (1); Neurodegeneration with Brain Iron Accumulation 8 (1)
